GO term: positive regulation of monocyte chemotactic protein-1 production
Species: Canis lupus familiaris
Database: Gene Ontology annotations
Description: Any process that activates or increases the frequency, rate, or extent of production of monocyte chemotactic protein-1.
Identifier: GO:0071639
Synonyms: positive regulation of CCL2 production; positive regulation of MCP-1 production
Parent terms: is a positive regulation of chemokine production; is a regulation of monocyte chemotactic protein-1 production
Regulates: positively regulates monocyte chemotactic protein-1 production
Aspect: biological process
Evidence codes: IEA electronic annotation

Genes annotated directly: involved in, IEA (8):
- CD84 (CD84 molecule)
- IL1B (interleukin 1 beta)
- OAS1 (2'-5'-oligoadenylate synthetase 1)
- OAS3 (2'-5'-oligoadenylate synthetase 3)
- SELENOK (selenoprotein K)
- SYK (spleen associated tyrosine kinase)
- TRPV4 (transient receptor potential cation channel subfamily V member 4)
- TWIST1 (twist family bHLH transcription factor 1)
